Compound: SB-747651A
Species: Homo sapiens
Database: DSigDB
Evidence: kinase inhibitor profiling, MRC panel

Targets (8):
- PKN2 (protein kinase N2): 12.0% of control activity at 1.00uM; 7.0% of control activity at 10.00uM
- PIM3 (Pim-3 proto-oncogene, serine/threonine kinase): 13.0% of control activity at 10.00uM
- RPS6KA1 (ribosomal protein S6 kinase A1): 15.0% of control activity at 1.00uM; 9.0% of control activity at 10.00uM
- PRKACA (protein kinase cAMP-activated catalytic subunit alpha): 8.0% of control activity at 10.00uM
- PIM1 (Pim-1 proto-oncogene, serine/threonine kinase): 7.0% of control activity at 10.00uM
- RPS6KB1 (ribosomal protein S6 kinase B1): 5.0% of control activity at 1.00uM; 4.0% of control activity at 10.00uM
- RPS6KA5 (ribosomal protein S6 kinase A5): 5.0% of control activity at 1.00uM; 1.0% of control activity at 10.00uM
- AKT1 (AKT serine/threonine kinase 1): 4.0% of control activity at 10.00uM
